# astral microtubule

Organism: Mus musculus
Source: Gene Ontology annotations
Aspect: cellular component
Evidence codes: IBA biological aspect of ancestor; IDA direct assay; IEA electronic annotation; ISO sequence orthology

Any of the spindle microtubules that radiate in all directions from the spindle poles and are thought to contribute to the forces that separate the poles and position them in relation to the rest of the cell.

Genes annotated directly (4):
- Map9 (microtubule-associated protein 9): is active in, IBA | located in, IDA (existence starts and ends during mitotic metaphase) PMID:18782428; IDA (existence starts and ends during mitotic prometaphase) PMID:18782428; IEA; ISO
- Fam161a (family with sequence similarity 161, member A): located in, ISO
- Pafah1b1 (platelet-activating factor acetylhydrolase, isoform 1b, subunit 1): located in, IEA; ISO
- Kif18b (kinesin family member 18B): located in, IEA; ISO

Further genes annotated to more specific terms (7):
Ccsap, Dynlt3, Kif18a, Mapre1, Mapre3, Misp, Numa1

Identifier: GO:0000235
Parent terms: is a spindle microtubule; is a cytoplasmic microtubule; part of aster
Child terms with annotated genes: mitotic spindle astral microtubule (8)
